# Morphine Dependence

Organism: Homo sapiens
Source: DisGeNET, curated associations
Class: Mental or Behavioral Dysfunction

Associated genes (7):
- OPRM1 (opioid receptor mu 1): score 0.33; CTD; 1 papers
- GRIA1 (glutamate ionotropic receptor AMPA type subunit 1): score 0.31; CTD; 1 papers
- CREB1 (cAMP responsive element binding protein 1): score 0.30; CTD; 1 papers
- GRIN2A (glutamate ionotropic receptor NMDA type subunit 2A): score 0.30; CTD; 1 papers
- MMP9 (matrix metallopeptidase 9): score 0.30; CTD; 1 papers
- NOS1 (nitric oxide synthase 1): score 0.30; CTD; 1 papers
- OPRL1 (opioid related nociceptin receptor 1): score 0.30; CTD; 1 papers

UMLS: C0026552
